# larval midgut histolysis

Organism: Drosophila melanogaster
Source: Gene Ontology annotations
Aspect: biological process
Evidence codes: IGI genetic interaction; IMP mutant phenotype

The stage-specific break down of the larval midgut during Drosophila metamorphosis, to allow replacement of larval structures by tissues and structures that form the adult fly.

Genes annotated directly (8):
- Pten (Phosphatase and tensin homolog): involved in, IGI with Atg18a PMID:22555456; IGI with Atg1 PMID:22555456
- Atg1 (Autophagy-related 1): involved in, IMP PMID:19818615; IMP PMID:22555456
- gig (gigas): involved in, IGI with Atg18a, FB:FBgn0290397, Atg1, FB:FBgn0290397 PMID:22555456
- Atg9 (Autophagy-related 9): involved in, IMP PMID:29144896
- Atg2 (Autophagy-related 2): involved in, IMP PMID:19818615
- Atg101 (Autophagy-related 101): involved in, IMP PMID:30760524
- Tsc1 (Tsc1): involved in, IGI with gig, Atg18a PMID:22555456; IGI with gig, Atg1 PMID:22555456
- Atg18a (Autophagy-related 18a): involved in, IMP PMID:19818615; IMP PMID:22555456

Shown not to apply (1):
- Decay (Death executioner caspase related to Apopain/Yama): involved in, IMP PMID:19818615

Further genes annotated to more specific terms (20):
Atg12, Atg13, Atg16, Atg17, Atg5, Atg6, Atg7, Atg8a, BRWD3, hid, Mdh2, mTor, Pi3K59F, Ptp52F, raptor, rpr, TER94, Uba1, Ubi-p63E, Vps15

Identifier: GO:0035069
Synonyms: larval midgut regression
Parent terms: is a anatomical structure regression; part of metamorphosis; part of instar larval or pupal morphogenesis
Child terms with annotated genes: larval midgut cell programmed cell death (25)
